# establishment of centrosome localization

Organism: Homo sapiens
Source: Harmonizome dataset GO Biological Process Annotations 2025
Set type: biological process
Association: gene-biological process associations from curated gene annotations
Measurement: association by literature curation

The directed movement of the centrosome to a specific location. (Gene Ontology, GO_0051660)

Genes (8):
- MISP (mitotic spindle positioning)
- CEP83 (centrosomal protein 83)
- DLG1 (discs large MAGUK scaffold protein 1)
- PKHD1 (PKHD1 ciliary IPT domain containing fibrocystin/polyductin)
- PARD3 (par-3 family cell polarity regulator)
- MAD2L1 (mitotic arrest deficient 2 like 1)
- EZR (ezrin)
- PARD3B (par-3 family cell polarity regulator beta)

Link: http://amigo.geneontology.org/amigo/term/GO:0051660
